Organism: Mus musculus
Source: Gene Ontology annotations
Aspect: biological process
Evidence codes: IMP mutant phenotype

Genes annotated directly (1):
- Trem2 (triggering receptor expressed on myeloid cells 2): involved in, IMP (occurs in hippocampal pyramidal neuron) PMID:29752066

GO term: excitatory synapse pruning
The disaggregation of an excitatory synapse into its constituent components.
Identifier: GO:1905805
Parent terms: is a synapse pruning
